regulation of response to oxidative stress
Canis lupus familiaris, Gene Ontology annotations

Any process that modulates the frequency, rate or extent of response to oxidative stress.

Identifier: GO:1902882
Parent terms: is a regulation of response to stress
Regulates: regulates response to oxidative stress
Child terms with annotated genes: regulation of cellular response to oxidative stress (8); regulation of response to reactive oxygen species (6); negative regulation of response to oxidative stress (3); positive regulation of response to oxidative stress (1)
Aspect: biological process
Evidence codes: IEA electronic annotation

Genes annotated directly (1):
- MACROH2A1 (macroH2A.1 histone): involved in, IEA

Further genes annotated to more specific terms (15):
- ABCD1 (ATP binding cassette subfamily D member 1)
- ALOX5 (arachidonate 5-lipoxygenase)
- ATP7A (ATPase copper transporting alpha)
- CD36 (CD36 molecule)
- GGT7 (gamma-glutamyltransferase 7)
- KEAP1 (kelch like ECH associated protein 1)
- NFE2L2 (NFE2 like bZIP transcription factor 2)
- PINK1 (PTEN induced kinase 1)
- PRKN (parkin RBR E3 ubiquitin protein ligase)
- SELENON (selenoprotein N)
- SESN1 (sestrin 1)
- SESN2 (sestrin 2)
- SESN3 (sestrin 3)
- SLC25A14 (solute carrier family 25 member 14)
- USP25 (ubiquitin specific peptidase 25)
